GO term: negative regulation of endodermal cell differentiation
Species: Danio rerio
Database: Gene Ontology annotations
Description: Any process that stops, prevents or reduces the frequency, rate or extent of endodermal cell differentiation.
Identifier: GO:1903225
Synonyms: down regulation of endoderm cell differentiation; down regulation of endodermal cell differentiation; down-regulation of endoderm cell differentiation; down-regulation of endodermal cell differentiation; downregulation of endoderm cell differentiation; downregulation of endodermal cell differentiation
Parent terms: is a negative regulation of cell differentiation; is a regulation of endodermal cell differentiation
Regulates: negatively regulates endodermal cell differentiation
Child terms with annotated genes: negative regulation of endodermal cell fate specification (5)
Aspect: biological process
Evidence codes: IMP mutant phenotype

Genes annotated directly (1):
- dcaf1 (ddb1 and cul4 associated factor 1): acts upstream of or within, IMP PMID:31291647

Further genes annotated to more specific terms (5):
fgfr1a, fgf8a, nog1, fgf8b, fgf17
